Organism: Homo sapiens
Source: Harmonizome dataset Reactome Pathways 2024
Set type: pathway
Association: protein-pathway associations from curated pathways
Measurement: association by literature curation

Genes (189):
BCL2 HSP90AA1 GNG8 H2AC4 POLR2L GNAI3 H3C15 KRAS EBAG9 POLR2K CBFB CITED1 EP300 H2BC1 GNB3 POLR2H ELK1 ESR2 FOS NRIP1 SRF GNG2 H2BC4 KAT2B AKT3
GTF2F1 EPGN GNG11 GPAM POLR2E MED1 CCNT1 CDK9 GNB2 H2BC9 POLR2I H2AB1 FOXA1 H3C8 H2BC5 NCOA2 POLR2D CALM1 GNAI1 STAG1 GNGT1 NOS3 PIK3CA H2AC20 GNAI2
GATA3 PTK2 AGO1 KAT5 SP1 FOSB RUNX1 GNGT2 STAG2 PIK3R2 GTF2A2 CXXC5 HSP90AB1 FKBP4 H2BC11 POLR2F FKBP5 GNG10 H2BC12L JUN HSBP1 SMC3 CREB1 ZDHHC21 SPHK1
GTF2A1 H4C1 MMP9 PGR TFF3 AGO3 SMC1A H2AZ2 NRAS MYB SRC GNG3 GNB4 CXCL12 FOXO3 USF2 EGFR MOV10 MMP7 POLR2J GNG4 PPID CREBBP EREG GNB5
KDM4B H2BC14 H2BC17 MAPK1 H2AC6 CTSD H2AJ KPNA2 H2AC14 CHD1 KDM1A AKT2 TFF1 PTGES3 TBP PRKCZ STRN PIK3R1 H2BC21 KCTD6 AKT1 TNRC6B NCOA1 CARM1 TLE3
EGF ATF2 MMP2 CAV2 GREB1 AREG H2AC7 ZDHHC7 H2BC15 YY1 GNG5 POLR2B PDPK1 POLR2C H2AC18 USF1 AGO2 H3-3A RAD21 MAPK3 H2BC3 PRMT1 HBEGF IGF1R PPP5C
BTC ESR1 H2BC13 GNG7 CAV1 POLR2G NR5A2 DDX5 TNRC6C MYC AXIN1 SHC1 JUND TGFA CDKN1B H2BC12 PIK3R3 ERBB4 KANK1 CCND1 TNRC6A AGO4 HDAC1 MMP3 UHMK1
ZNF217 POU2F1 GNAT3 GNG12 POLR2A GTF2F2 XPO1 GNB1 S1PR3 H2BC26 H2AX HRAS NCOA3 GNG13

Set: ESR-mediated signaling
Link: https://reactome.org/PathwayBrowser/#/R-HSA-8939211
